Kinase: CDK9 (cyclin dependent kinase 9)
Species: Homo sapiens
Database: KEA3, mentha library
Content: binding partners from mentha

Interacting proteins (182):
ACTL6A, AFF1, AFF3, AFF4, AIP, ANXA2, AR, ARID3B, ATM, ATP1A1, ATR, ATRIP, BARD1, BCL10, BRCA1, BRD4, BRDT, CASK, CCAR2, CCDC87, CCNH, CCNK, CCNT1, CCNT2, CCT3,
CCT4, CCT5, CCT8, CDC34, CDC37, CDC5L, CDC7, CDC73, CDK12, CDK15, CDK19, CDK5R1, CDK7, CDK8, CDK9, CENPA, CKAP5, CLSPN, CNOT9, CSNK2A1, CSNK2B, CTDP1, CTR9, CUL1, DDX5,
DLD, DTYMK, EAF1, ELAVL1, ELL, ELL2, ELL3, EXOSC5, FBXO25, FGFR1, FGFR4, FGR, FKBP5, GATA6, GRN, GSS, GTF2F1, H2BC21, HEXIM1, HEXIM2, HINT1, HLTF, HNRNPA0, HNRNPA1, HNRNPA2B1,
HNRNPD, HNRNPH1, HNRNPK, HNRNPR, HNRNPU, HSP90AA1, HSP90AB1, HSPA1A, HSPA2, HSPA5, HSPA6, HSPD1, IGF2BP1, IGF2BP2, IL6ST, ILF2, ILKAP, IMMT, JMJD6, KLC4, KMT2A, KPNA2, LANCL2, LARP7, LBX2,
MARS1, MATR3, MBP, MDFIC, MDM2, MED1, MED12, MED26, MED28, MEPCE, MLLT1, MLLT3, MRPS27, MSH2, MSL1, MSL2, MYBL2, MYC, NUFIP1, OXSR1, P4HA1, PAF1, PAXIP1, PCBP2, PGC,
PLEC, PMS1, POLR2A, PPM1A, PPP5C, PSMD2, RAD21, RB1, RBM39, RCHY1, RELA, RFC4, RMND5B, RNF20, RNF40, RPN1, RPS4X, RUVBL1, RUVBL2, SART3, SEC31A, SETD1B, SKP1, SKP2, SMAD1,
SMAD2, SMAD3, SMC2, SMC4, SNW1, SQSTM1, SRCAP, STAT3, STIP1, SUPT16H, SUPT5H, SYNCRIP, TAF7, TAL1, TCEA1, TERF1, TERF2, TP53, TRAF2, TRAP1, TRIM28, TRIM33, TRIP12, TUBB4B, TWIST1,
UBE2A, UBE2S, UBL4A, UBR5, XRCC3, YBX1, ZC3H13
